# rRNA (uridine-C5-)-methyltransferase activity

Organism: Gallus gallus
Source: Gene Ontology annotations
Aspect: molecular function
Evidence codes: IEA electronic annotation

Catalysis of the reaction: S-adenosyl-L-methionine + rRNA = S-adenosyl-L-homocysteine + rRNA containing C5-methyluridine.

Genes annotated directly (1):
- TRMT2B (tRNA methyltransferase 2 homolog B): enables, IEA

Identifier: GO:0070041
Parent terms: is a C-methyltransferase activity; is a rRNA (uridine) methyltransferase activity
